Gene list: PMC3435504-msb201237-s2.xls-Supp Table 4a-YY1 YY1
Species: Homo sapiens
Database: Enrichr library Rummagene transcription factors
Study: PMC3435504
Set type: gene sets mined from supplementary tables of open-access papers
Resource: https://rummagene.com/

Genes (330):
AAMDC, ACADM, ACIN1, ADNP, AMMECR1, ANKRD10, ANP32B, APIP, ARHGAP19, ARID1A, ARID4B, ATF1, ATRAID, AUP1, AURKA, BAX, BMI1, BNIP1, BPTF, BTF3, BUD23, BZW2, CAPRIN1, CAPZA2, CCDC59,
CDC23, CDC73, CDK5RAP2, CDKN1B, CDS2, CHD4, CHFR, CHTOP, CLN3, CNOT8, COG2, COIL, COMMD3-BMI1, CREBBP, CRYZ, CTDNEP1, CUEDC1, DCLRE1A, DDX21, DDX23, DDX39A, DEDD, DEK, DESI2, DET1,
DHTKD1, DHX15, DHX35, DKC1, DLG5, DNAAF5, DNAJB5, DOLPP1, DTL, DVL3, ECI1, EEF1D, EIF3B, EIF4A1, EIF4E, EIF4G2, ELOB, ELP4, EMG1, EMSY, ENTR1, EP300, ERGIC2, ERH, EWSR1,
EXOC7, EXOSC10, EXOSC2, EXOSC5, FKBP10, GANAB, GART, GDI2, GID8, GLOD4, GOLPH3, GPN1, GTF2B, GUSB, H2AC4, H2AC8, H3-3A, H3-5, HACD2, HDAC1, HEATR6, HELZ, HIKESHI, HIRIP3, HMGB2,
HNRNPL, HNRNPUL1, HOXC10, HOXC6, ID3, IER2, ING4, INTS7, INTS8, INTS9, IPO9, ITCH, JADE1, JAM2, JARID2, KANSL2, KARS1, KDELR2, KDM3A, KDM5B, KDM7A, KHDC4, KIF15, KIF20A, KNTC1,
LMAN2L, LMNB1, LMNB2, LRIF1, LRIG2, LSG1, LSM12, LSM14A, LSM3, LSM7, LUC7L3, MAML1, MANF, MAP3K1, MAZ, MCMBP, MED1, MED28, MED4, METAP2, METTL3, MFAP2, MFN1, MIS12, MMADHC,
MORC2, MORC4, MRPL42, MRPL52, MRPL9, MRPS28, MSANTD2, MTDH, MTX1, MYDGF, MYO9B, NCAPD2, NCBP3, NDUFA7, NELFA, NFYC, NHLRC2, NIP7, NKIRAS2, NOL11, NONO, NPC2, NT5DC2, NUP205, NUP88,
NUSAP1, OIP5, ORMDL2, OS9, P3H4, PAGR1, PAPOLA, PATZ1, PCCB, PCGF2, PCNA, PDGFRA, PDSS2, PHACTR4, PHB2, PHLDA1, PLOD3, PNISR, PNN, POGLUT1, POGZ, POLR2D, POLR3D, POLR3E, PPIE,
PPP1CB, PPP1CC, PPP1R14B, PPP2R2A, PPP4R1, PPP6R3, PRKAA1, PRMT1, PRMT5, PRPF38B, PRPF39, PRPSAP2, PRRC1, PSMA2, PTBP1, PTCD3, PUF60, QTRT1, RAB14, RAB7A, RACGAP1, RAD1, RAF1, RAP1B, RAP1BL,
RBBP4, RBL2, RBM12, RBM22, RBM4, RBM4B, RBM5, RBPJ, RCAN1, RDX, RNF114, RPL12, RPL13A, RPL14, RPL24, RPN1, RPP30, RPS3, RPS8, RRM1, RSF1, S100PBP, SAFB, SAP30BP, SDF4,
SDHC, SEC23IP, SENP7, SEPHS1, SF3B4, SFPQ, SFXN1, SGCB, SINHCAF, SLC5A6, SMC3, SMC4, SNRPA, SNW1, SPAG5, SPOUT1, SRR, SRSF1, SRSF2, SRSF6, SSBP1, SSR4, STAG1, STAMBP, SUCLG2,
SUMO2, SYNCRIP, SZRD1, TAF12, TAF5, TARDBP, TCF4, THOC2, THOC6, TIA1, TIMM44, TIMP2, TMED2, TMEM248, TMEM39A, TMEM87A, TNKS2, TOR1B, TRA2A, TRIM14, TRIM34, TSPAN14, TSR1, TXNDC15, UBE2S,
UBXN7, UNC119B, UPF3A, UROD, USP24, USP34, VEZF1, WDR43, WDR77, WSB1, YBX3, YES1, YIPF3, YME1L1, ZBTB20, ZCCHC10, ZFP37, ZFYVE26, ZMAT5, ZNF207, ZNF266, ZNF561, ZNF562, ZNF606, ZNF764,
ZNF880, ZNHIT1, ZWILCH, ZXDC, ZZZ3
